Disease: primary pulmonary hypertension
Species: Mus musculus
Database: Alliance of Genome Resources disease annotations
Description: A chronic pulmonary heart disease characterized by an increase of blood pressure in the pulmonary artery, pulmonary vein, or pulmonary capillaries, among others, has symptoms shortness of breath, dizziness, fainting, leg swelling.
Identifier: DOID:14557
Synonyms: familial primary pulmonary hypertension; heritable pulmonary arterial hypertension; idiopathic and/or familial pulmonary arterial hypertension; idiopathic pulmonary arterial hypertension; idiopathic pulmonary hypertension; idiopathic pulmonary hypertensions
Parent terms: is a digenic disease; is a chronic pulmonary heart disease; is a pulmonary hypertension
Evidence codes: IEA electronic annotation; TAS traceable author statement

Associated genes (22):
- Adora2a (adenosine A2a receptor): implicated, TAS (Adora2a<tm1Jfc>) PMID:20938208
- Atp13a3 (ATPase type 13A3): implicated via orthology, IEA based on ATP13A3 (Hsa)
- Bmpr2 (bone morphogenetic protein receptor type 2): implicated, TAS (Bmpr2<tm1.1Enl>) PMID:18663089; TAS (Bmpr2<tm1Kmi>) PMID:16027259; TAS (Tg(tetO-Bmpr2*R899X)#Jwst) PMID:20562228; 1 more | implicated via orthology, IEA based on BMPR2 (Hsa)
- Capns1 (calpain, small subunit 1): implicated via orthology, IEA based on CAPNS1 (Hsa)
- Cav1 (caveolin 1, caveolae protein): implicated via orthology, IEA based on CAV1 (Hsa)
- Fbxo32 (F-box protein 32): marker via orthology, IEA based on FBXO32 (Hsa)
- Fgfr2 (fibroblast growth factor receptor 2): marker via orthology, IEA based on FGFR2 (Hsa)
- Id1 (inhibitor of DNA binding 1, HLH protein): marker via orthology, IEA based on ID1 (Hsa)
- Il6 (interleukin 6): implicated via orthology, IEA based on IL6 (Hsa)
- Kcnk3 (potassium channel, subfamily K, member 3): implicated via orthology, IEA based on KCNK3 (Hsa)
- Mfn1 (mitofusin 1): marker via orthology, IEA based on MFN1 (Hsa)
- Mfn2 (mitofusin 2): marker via orthology, IEA based on MFN2 (Hsa)
- Mir23a (microRNA 23a): marker via orthology, IEA based on MIR23A (Hsa)
- Pparg (peroxisome proliferator activated receptor gamma): implicated, TAS (Pparg<tm2Rev>) PMID:18382765
- Ptgis (prostaglandin I2 (prostacyclin) synthase): implicated via orthology, IEA based on PTGIS (Hsa)
- Ryr1 (ryanodine receptor 1, skeletal muscle): implicated via orthology, IEA based on RYR1 (Hsa)
- Slc6a4 (solute carrier family 6 (neurotransmitter transporter, serotonin), member 4): implicated via orthology, IEA based on SLC6A4 (Hsa)
- Smad9 (SMAD family member 9): implicated, TAS (Smad9<tm3Jfm>) PMID:19419974 | implicated via orthology, IEA based on SMAD9 (Hsa)
- Sox17 (SRY (sex determining region Y)-box 17): marker via orthology, IEA based on SOX17 (Hsa)
- Tnfsf4 (tumor necrosis factor (ligand) superfamily, member 4): implicated, TAS (Tg(Lck-Tnfsf4)1Nish) PMID:22171643
- Trim63 (tripartite motif-containing 63): marker via orthology, IEA based on TRIM63 (Hsa)
- Vip (vasoactive intestinal polypeptide): implicated, TAS (Vip<tm1Clw>) PMID:17309917
